GO term: B cell adhesion
Species: Rattus norvegicus
Database: Gene Ontology annotations
Description: The attachment of a B cell to another cell via adhesion molecules.
Identifier: GO:0097323
Parent terms: is a leukocyte cell-cell adhesion
Aspect: biological process
Evidence codes: ISO sequence orthology

Genes annotated directly (1):
- Cd209d (CD209d molecule): involved in, ISO
